Organism: Homo sapiens
Source: ChEA3 tissue library, retina
Content: genes co-expressed with the factor in samples of this tissue

Co-expressed genes (299):
NSG1, CHRNB3, EBF3, STMN2, POU6F2, TFAP2D, IRX2, NHLH2, GAP43, NKAIN1, KLHL1, RFPL4B, FNDC5, C14orf132, P2RX3, FGFBP3, EBF1, TUBA1A, LRRC55, SMIM18, ELAVL4, SLC18A2, ELAVL2, HMGCS1, POU2F2,
CRABP1, MLLT11, OLFM1, REEP1, XPR1, CNR1, SCUBE3, DPYSL5, HMGCR, S1PR3, FAR2, CTC-278L1.1, FAM131B, DACH2, CRMP1, TMEM178A, POU4F2, CACNG4, FXYD6, FSTL4, TAC1, GNG2, LRFN5, INA, SNCA,
ELAVL3, NAGK, CBLN2, KLF7, CD200, CALM2, SLIT1, TMEM169, SEZ6L, HS3ST5, NOVA2, CPNE9, RTN1, DPYSL3, CNIH2, ADAM11, RP11-182J1.14, SHISA6, ONECUT2, ATOH7, POU4F3, KIF5C, TMEM132D, RIMS3, POU4F1,
PRPH, STMN4, CD24, HEY1, ATAT1, KLHL14, RIT2, AGPAT4, MSTN, SYT7, SEPTIN3, RNF10P1, MAPT, SIT1, TMEM121B, MSANTD3-TMEFF1, DCX, TMSB15A, TOX, PGM2L1, ACAT2, EOMES, ISLR2, IPMKP1, ATL1,
STX7, ZCCHC12, STMN1, MAGEE2, SHISA7, FYN, JAKMIP2, FXYD7, GDAP1L1, PTPRO, SOX3, FERD3L, MACROH2A2, FKBP1B, FRRS1L, DRP2, MAPK10, NXF4, CCNA1, RNF175, MAP6, ZFTA, NCAN, BARHL2, MTND6P21,
MARCKSL1, CUX2, VANGL2, MTCYBP21, SLC6A2, PAX6, WASF1, CCL1, GABBR1, DTX4, KIAA0408, TUBB2B, PTCH1, CDH20, BRINP2, GAB2, LGR5, PKIA, RP11-57G22.1, GRIA2, SAA3P, LPAR2, RBPMS2, CCDC184, RUSC1,
ADCYAP1, HCN3, CTD-2335O3.2, TMEM35A, DCLK1, MAGED4B, COCH, CELF5, FOXN4, TLE4, RP11-166N6.1, NDST3, INPP5F, TDRD10, FGF9, BHMT, DNMT3B, RP11-12L8.2, ALPK3, PAK5, RP11-166N6.3, SLIT2, RP11-385J1.3, PSD2, CCER2,
TEKT1, NASP, SYT13, PLEKHG1, SBK1, SIX3, ACTL6B, NUDT11, CNTN2, MAPK8, SEMA6A, GPR173, ADD2, SLC37A1, PLEKHA6, EPHB1, TENM3, PTF1A, LRRN3, CHD4, KCNE5, H2BW2, RP11-79D8.2, INSRR, CLEC18B,
RP11-420K14.2, PIRT, ZNF521, MAGED4, BCL7A, RNF144A, PRRT2, PLCH1, RP11-359E7.3, NALF2, GTF2IP4, GRM3, FNBP1L, ZC2HC1A, ASTN1, RP13-685P2.8, ZNF804A, KCNQ2, GREB1, MEX3A, CEP15, PPP1R14C, AKAP6, GLI1, KCTD16,
HCRT, TRIM45, SCHIP1, ZHX2, SLC7A3, ZSWIM5, HMGN2P15, DYNC1I2, FAR2P2, UNC5C, WDR48, DLX1, JPH4, ASXL3, ARHGAP21, SPSB4, SLC4A8, ZNF711, PEG3, LGI2, RBPMS, TMSB15B, B3GALNT1, SNN, RBM4B,
NDUFA5P8, TUBB, TEX26, VASH2, PBX2, RPL31P54, NHLH1, AC006115.6, AF186192.5, DNAI1, SESTD1, IGLV7-46, KIDINS220, MSH5-SAPCD1, CTB-167G5.7, TSTD2, HMGB3, PRSS46P, FAXC, CYRIA, HNRNPA1, SLC7A10, RP11-96L14.8, RP11-248C1.3, SERP2,
CTNND2, ENKUR, PTPN5, GALNT8, GPR161, ADAM1A, ZNF512, RP11-474C8.5, CEP41, PPP1R1A, EFNA3, TRH, IGLON5, CYP2C8, GDPD2, ABAT, TCEAL7, TRIM24, RP11-599J14.2, SQLE, ST8SIA2, MTNR1A, COL9A1, SMAD9

Transcription factor: ISL1 (ISL LIM homeobox 1)
